# stereocilium maintenance

Organism: Danio rerio
Source: Gene Ontology annotations
Aspect: biological process
Evidence codes: IMP mutant phenotype

The organization process that preserves a stereocilium in a stable functional or structural state.

Genes annotated directly (1):
- atp11a (ATPase phospholipid transporting 11A): acts upstream of or within, IMP PMID:40223426

Identifier: GO:0120045
Parent terms: is a cellular component maintenance; is a inner ear receptor cell stereocilium organization
